Mesenchymal Stem cell:Dental Pulp
Homo sapiens, Enrichr library CellMarker Augmented 2021

Set type: marker genes of a cell type
Resource: http://biocc.hrbmu.edu.cn/CellMarker/

Genes (9):
- CD34 (CD34 molecule)
- CD44 (CD44 molecule (IN blood group))
- ENG (endoglin)
- NES (nestin)
- NT5E (5'-nucleotidase ecto)
- POU5F1 (POU class 5 homeobox 1)
- PROM1 (prominin 1)
- PTPRC (protein tyrosine phosphatase receptor type C)
- THY1 (Thy-1 cell surface antigen)
